# primary biliary cholangitis 3

Organism: Rattus norvegicus
Source: Rat Genome Database disease ontology annotations
Evidence codes: ISO sequence orthology

A primary biliary cholangitis that has material basis in variation at the IL12RB2 locus on chromosome 1p31.2.

Genes annotated directly (1):
- Il12rb2 (interleukin 12 receptor subunit beta 2): ISO from ClinVar PMID:25741868

Identifier: DOID:0070360
Synonyms: IL12RB2-RELATED CONDITION; PBC3; Primary Biliary Cirrhosis 3
Parent terms: is a primary biliary cholangitis
